# CPNE4

Organism: Homo sapiens
Source: Harmonizome dataset Pathway Commons Protein-Protein Interactions
Set type: interacting protein
Association: protein-protein associations from low-throughput or high-throughput protein-protein interaction data
Measurement: association by data aggregation

copine IV. This gene belongs to the highly conserved copine family. It encodes a calcium-dependent, phospholipid-binding protein, which may be involved in membrane trafficking, mitogenesis and development. Alternative splicing results in multiple transcript variants. [provided by RefSeq, Jan 2014] (NCBI Entrez Gene Database, 131034)

Genes (15):
- ACTB (actin beta)
- BCOR (BCL6 corepressor)
- BICD1 (BICD cargo adaptor 1)
- CCDC22 (CCC complex scaffolding subunit CCDC22)
- CPNE1 (copine 1)
- MAP2K1 (mitogen-activated protein kinase kinase 1)
- MYCBP (MYC binding protein)
- PDCD6 (programmed cell death 6)
- PITPNM2 (phosphatidylinositol transfer protein membrane associated 2)
- PPP5C (protein phosphatase 5 catalytic subunit)
- RDX (radixin)
- SKIL (SKI like proto-oncogene)
- SPTBN1 (spectrin beta, non-erythrocytic 1)
- UBE2M (ubiquitin conjugating enzyme E2 M)
- UBE2O (ubiquitin conjugating enzyme E2 O)

Link: http://www.ncbi.nlm.nih.gov/gene/131034
